Clamp (Chromatin-linked adaptor for MSL proteins)
Drosophila melanogaster, TFLink, small- and large-scale evidence

Targets (1439):
Dyrk3, psq, scro, Pdp1, CG3788, Rab5, Su(dx), Eno, pigs, VhaAC45, Nop56, Slip1, Slmap, inv, ebd1, tmod, Rpn6, bip2-RA, snRNP-U1-C, unc, Rh5, flfl, puc, betaTub60D, tara,
CG4239, CG17681-RA, CG12159-RA, Git, sesB, bic, Rala, boi-RD, Tim17b1, CG6310, kis-RA, RpS12, CG32813, tef, kn, Rexo5, otp, Cap-H2-RB, P58IPK, CG31729, Smyd3, CG43658, Ykt6, S6kII, Spps,
dx, CG5478, tup, CG8929, Stat92E, pho, alpha-Cat, katanin-60-RA, CG32016-RC, Clamp, Miro, CG6685, nonA, Coa7, Rack1, SMC1, CG10462, dome, Cdk2, CG15351-RA, ph-d, mei-W68, CG30428, Alhambra, EMC6,
dikar, CG17271, His3.3B, Pez, Rab30, CG32767-RB, CG8924, dbo, spidey, CG42353, upSET, CG12863, CG33056-RE, raw, GlcAT-S, CG42445, asf1, CG2993, CG42832, Daxx, L, CG2924, alphaTub84B, Trp1, galectin,
CG6163, MESK2, CG32264-RF, Nt5c, c12.2, xmas, cno, ric8a, CG9839, CG15160, Vap33, Flo2, CG3309, MED7, CAP, Zyx, isoQC, NUCB1, Prosbeta2, OtopLa, vlc, Map205, mthl2, brk, NTPase,
fl(2)d, CG6565, CG14442, MCU, Iyd, KrT95D, fax, CG34334, Optix, Pop1, CG17681, Rtnl1, Ilp6, drongo, Kat60, gus, CG32782-RC, Prosalpha3, CG13771, Bub1, DUBAI, mld, cmet, Tfb1, Spn-RA,
slim, kis-RC, RpS3A, CG42354, RpS28b, BTBD9, Men-b, mthl10, Dpit47, alph-RE, CG31637, CG1578, Tnpo-SR, Not1, Snoo, CG14762, CG9030, Pp2A-29B, Tpc1, CG17508, ps-RK, CG10517, rux, CheB93b-RA, CG10011,
Tailor, MED8, hdm, CG18549, Rok, CG30394, CG40045, SRPK, CG42724, CG2972, CG40045-RA, Eb1-RF, CG12290, CG10466, su(f), CG31601-RA, CG42238, Scsalpha1, CG34408, Srp14-RB, CG32813-RD, Oatp30B-RC, CLIP-190, enc, CG12643,
Dis3, mt:CoII, Eip78C, CG32955, mt:ND4L, Pep, CG5510, Snx3, sws, Ip6k, DNApol-epsilon, DNApol-epsilon-RA, NiPp1, Aef1, ND-MWFE, tmod-RC, Rab10, upd2, CG42671, pnr, rdgA, CRIF, CG5116, InR, Trxr1, CG8173,
Diap2, Ldh, Rac2, inc, CG12929, abd-A, sdt-RB, robo1, RhoU, CG17090-RA, l(3)82Fd-RM, Chpf, Dbct, Top3beta, Hsp70Ba, CG31650, CG4174, CG32685-RC, mt:Cyt-b, sob, kirre, cactin, SkpA, ASPP, MED27,
Hel89B, CG18259, Sms, CG12010, CG10433, Ptp61F, Acn, CG17385, CG33995, sktl, CG10949, Mitf, CG11138-RC, Arp1, Vha55, CG11367, Hsp60A, Arp2, pdgy, Coq9, ADD1, Tis11, unc-5, mRpL11, Socs16D,
NSD, Hmt4-20, CG12112, SRPK-RC, mt:CoIII, CG31122, wmd, CG41128, CG42788, CG32705, Ubqn, CG2059, Acsl, Gfat2, kal-1-RA, pzg, Dlg5, ENGase, CG4970, ph-d-RB, sgll, Pfrx-RA, CG9175, Myo31DF, CG31141,
CG30105, SCCRO3, Atg18a, Agpat4, PGRP-LA, Rbfox1, CG12118, 312, CG2852, wrd, lgs, apolpp, Dysb, FucT6, CG3698, moody, CG12159, Cka, RtGEF, OXA1L, PolE1, Fen1, CG33977-RA, CG32813-RE, Sgs3,
ptc, chic, RpL23, CG32107-RA, blp, Camta, CG1486, CG1801, CG5822, Amun, CG3847, 1, kirre-RA, CG11608, CG12010-RB, CG4949, Sec61beta, Kpc1, ZAP3, vtd, CG13896, BcDNA.GH08789, Ripalpha, SMC5, Rrp5,
PP2A-B'-RK, sba, N, RpL30, Rbbp5, ND-AGGG, sea, fs(1)N, Aduk, mt:ND3, Maf1, CG10543, CG11964, Anp32a, Ubc6, SRPK-RA, CG5087, CG2889, snf, CG5611, kay, CG7156, lola, tmod-RA, CG12929-RA,
BckdhB, klu, CG15445, Ephrin, CG32428, CG32772, unc-13, SPoCk, Bdp1, Dp, PP2A-B'-RC, erm, Gycbeta100B, sxc, C15, wapl, slgA, oc, Acsl-RA, Ten-a, Reck, CG9988, CG10512, Hnf4, l(3)82Fd-RG,
CG33181, NANS, grn, CG6420, Sry-beta, Patronin, Arpc1, Nelf-E, Fsn, Cul1, orion, Fibp, CG10177, Cpsf160, bru2, l(3)76BDm, pan, Wdr37, l(3)82Fd-RB, lobo, ap, DPCoAC, Rab11, pes, eIF4A,
CG3009, Ugt303B2, CG14464, Fdx2, CG32264, CG18659-RA, tin, 14-3-3zeta, Sfxn2, CG10602, pdm3, Smurf, RpS2, Deaf1, CG1998, larp, tacc-RA, Arf4, mt:ATPase8, CG43844, RpL7, CG2162, hoip, CG12077-RA, RpL22,
Asx, SCCRO4, CG33170, Spn, CG10874, Wdr62, tey, frj, CG16717, CG11791, Atox1, fz, omd, CG33217, Pp4-19C, stwl, Usp15-31, mats, Mic26-27, Rnp4F, Tao, CG30395, ssp3, Mov10, galectin-RA,
CG17078, rno, CG10324, Appl, arr, CG9304, Rad23, CG31717, Su(fu), KLHL18, Rnf11, Su(var)2-HP2, jigr1, Rox8, CG32763-RA, CG43737, CG33465-RB, disco-r, CG6805, Usp16-45, cos, CG32813-RC, dac, Caf1-180-RB, Kif3C,
Ubi-p5E, CalpA, Moca-cyp, cana, Targ1, Serinc, S, CG10126, bsk, plexA-RB, CG1628, disco, CG8675, drongo-RC, MFS17, Liprin-gamma, CG11151, CG6891, CG13366-RB, Srp14, Vsx2, IntS4, hng2, Nprl3, jvl,
Oatp30B, salm, CG11076, Dek, mtTFB1, CG33272, CG17454-RA, CG6040, CG33523-RD, CG32717-RA, CG5986, CG42492-RC, eIF3f1, Pp2B-14D, vvl, CG6106, CG10543-RC, DAAM, Paics, CG34310, mid, Aldh-RA, sno, hts, unk,
Eip63E, AnxB9, Galphaq, Hsp26, CG5439, Cap-H2, COX7AL2, CG40191-RB, Mocs1, ben, frtz, Tpst, unc-4, Glut4EF, Dpm3, Ranbp16, Vps11, Ythdc1, Tim23, CG3040, dnc, HDAC6, mura-RC, Crk, Lap1,
ro, CG17068, mrj, CG43389, Pop4, CG11608-RA, CG10962, Setd3, CG11109, dgt3, lig, drongo-RE, CG32428-RA, scrib, Pms2, heph, Trl, CG3364, Dhpr, EMC1, ND-49, CG4022, CG17159, CG43739, CG5004,
CG17544, CG6465, ewg, Atg5, Hml, PlexB, ERR, crp, lost, RpL37-1, BOD1, Gs2, olf186-M, nocte, Aldh, Slik, CG42388-RF, htk, CG32264-RE, jumu, mtd, crim, sm, HP1D3csd, CG34386,
CG12075, sni, Cdk7, z, nej, CG40191, CG1105, Ptip, Dyb, Dd, CG8034, Tango5, Pits, vg, CG7785, Xrp1, H15, RpL41, RnpS1, Taf7, D2hgdh, CG4020, CG16700, chinmo, CG6656,
Sox14, CG9902, pnt, br, CG17883, RpL7A, ATbp, Egfr, RpL14, Zdhhc8, dlg1, aurA, Targ2, goe, mIF2, CG3038, Caf1-180, mRpL13, l(3)82Fd-RQ, Sans, CG5916, CG15767, hwt, ph-p, CG9114,
Mms19, CG10232, homer, rdgBbeta, elav, Atxn7, eIF4G1, T48, Chrac-16, Parp1, CG15211, CG11362, lbl, dco, noi, Act5C, mdy, Trp1-RB, Snap24, CG46311, ATP7, CG14450-RA, 4E-T, alph, CG9331,
Upf1, en, CG2120, baf, CG12177, ABCD, dpr14, Calr, CG33111, Stt3A, CG2246, Atpalpha, B-H1, nolo, par-1, CG3408, CG3626, D, THADA, Lsm12a, RNaseZ, Cox17, CG31232, CG9380, Dredd,
Usp2, Tob, atl, CG6470, wdb, Gnptab, CrebB, Nipped-A, Rab26, kuk-RB, tzn, Polr2I, mirr, trol, Stim, Vsx1, CG11403, CG10347, Dyro, CG33181-RD, bcn92, RpL36, step, CstF64, unc-13-RC,
lolal, vir-1, Top1, barc, ArfGAP1, Synj, PIG-C, Cals, CG31619-RB, tai-RA, CG42488, hop, Trap1, spz, Asator, rudhira, sgg, CD98hc, CG14450, CycE, Ekar, CG15247-RA, RpL31, CG40451-RA, Eph-RC,
GlcAT-P, opa, mthl14, CG14442-RA, CG18659, eIF5B-RB, anne, Dscam1, Cpr, CG7564, Nedd4, imd, CG12016, Gbeta13F, TAF1C-like, Pde11, lace, Gsc, mys, NijA, Trf4-1, tlk-RC, btd, Sry-delta, CG33177,
CG13339, CG8036, px, spoon, CG12730, TppII, zpg, CG6788, CG15012, CG10286, fs(1)h, mGluR, Nadsyn, Fer2LCH, trbl, CG13087-RA, Atg8a, sloth2, Itgbn, Nab2, tko, shi, ksh, cm, Pka-C1,
Prx2, c12.1, Ide, su(w[a]), spas, ftz-f1, lbe, RtcB, CG4991, Actbeta, eIF3b, Cortactin, CG2256, ush, GstT2, CG2004, dve, MCTS1, CG10147, zip, l(3)82Fd-RN, CG11444, CG13917, Uba1, Su(z)2,
PRL-1, Baldspot, JIL-1, cad, bi, CG4238, Wsck, bves, CG41623-RA, CG1907, ATPsynbeta, eRF1, ems, eyg, nrv2, dbeta3GnT, lin-52, CG32812, Glyp, REG, CG1677, Rap1, Sry-alpha, raskol, lic,
ras, armi, Ir-RC, CG5757, mld-RA, CG11655, mub, Sfmbt, CG33465, CG14244, Ubc2, Cul6, brun, HUWE1, Cp7Fc, l(3)73Ah, CG15246, CG14414, Gprk1, E2f2, Reg-5, hep, l(3)80Fg, CG9577, NK7.1,
CCKLR-17D3, CG31998-RA, beat-Ia-RA, Roc1a, mab-21, CG10804, mnb, Src64B, shn, Rab11-RB, mt:CoI, TMS1-RA, AMPKalpha, koko, for, fd102C, boi, Rab21, CG15771, Ufd1, CG4293, CG17574, noc, tej, PlexA,
CG31041-RA, CG11473-RA, Pak, shn-RC, CG18528, BRWD3, IntS6, CG14200-RA, CG8939, Rtnl1-RD, ced-6, INPP5E, CG12909, MFS10, ast, Nost, Hr96, ttk, lab, CG4338, CG14929-RA, CG44774, HDAC6-RB, Sin1, Hipk,
Hsp110, GCC185, BcDNA.GH05095, trh, CG32017, CG1416, Stlk, CG42680, sordd1, HtrA2, PDCD-5, CG5214, CG42568, hppy, sdt, eIF3c, Ttd14, Dbp80, Ndae1, snRNP-U1-70K, Cp7Fc-RA, SMSr, CG45086, Nepl8, toy,
eIF4B, mRpL39, ey, scyl, CG30005-RA, numb, Bx, Alh, Ank, HIP, gsb, SPoCk-RC, RpL23A, Dyb-RC, CG9784, l(3)82Fd-RJ, nemy, 14-3-3epsilon, CG30289, eff, Hsp68, Naxe, CG17494-RB, CIAPIN1, CG3777,
aru-RA, Sox21b, uzip, Mpp6, Pp1-87B, Scr, Tdg, unc-13-RB, Amph, tacc, mRpL53, RhoBTB, CheB93b, CG1965, Ugt316A1, CG13377, Eh, His3.3A, Hers, mura, Tim17b, Rpn8, CG8950, CG45218, tacc-RE,
hth, CG15780, B4, nod, Rubicon, CG31601, Sp1, CrebA, CG6094, Drgx, RanBPM, cnc, homer-RB, CG10802, Klp10A, Apc, janB, spdi, FER, ps, Traf4, Bap170, CG15308, Tgi, bug,
CG33523, CG32107, Sxl, pasi2, CG33155, E(bx), Npl4, CG3823, Pfrx, plum, CG17691-RG, Abp1, shot, CG10098, robo-RB, CkIIalpha, XNP, CG11409, Nf-YB, Su(H), CG13531, Phf7, otu, C3G, l(2)tid,
SRPK-RB, CG11382, Tsp42Ef, Nin, CG11857, kek4, Pez-RA, eas, Kal1, Dpm2, Psc, eIF4G2, CG10321, Thd1-RA, CG3164, gb, BNIP3, gukh, how, Sirup, Rrp40, CG1607, Ttc19, RpS20, eIF4E1,
Liprin-alpha, Plp, CG10465, bol, msi, CG17734-RB, GCS2alpha, CG8478, Rho1, bab2, Dhx15, Ent1, msi-RB, CG11885, Pc, rtv, CG31688, Parg, pug, mor, CG15517, CDK2AP1, CG8389, run, Ube4B,
CG14795, Sin3A, Dronc, smg, P5CDh1, Tango10, Ptpmeg2, nmo, Pex23, r, Nemp, CG7509, CG32767, Mybbp1A, Fis1, Hexo2, B-H2, Sema2a, Ogg1, Uros1, gw, Srrm1, S6KL, Pdk1, RpS3,
Ptx1, HisRS, loaf, CG33170-RA, Sesn, CG7227, caup, Sumo, Vha68-2, Dr, CG3104, OstDelta, kis, Duba, Syx1A, CG13339-RA, Haspin, EndoGI, bru-2-RE, CG10874-RB, CG15482, RhoGAP93B, CCHa1-R, peb, CG17977,
Gyc76C, PP2C, Dp1, Elp2, prage, Capr, elm, PAN3, PIP4K, janA, CG42238-RA, wuho, TM9SF3, BcDNA.GH09358, AP-1gamma, CG9920, lectin-22C, tsh, CG32133-RA, RhoGAPp190, CG17691-RA, Caper, Tim8, lap, CG5273,
EloB, CG11398, CG11873-RA, CG4615, Eb1, CG11360, Agpat1, Cypl, Mad, CG31763-RA, Bulli, UQCR-11, tai, Cul5, CaMKII, CG17600, Ufc1, so, Actn3, eag, rgn, l(2)gl, levy, mod(mdg4), Mtl,
wg, CG5180, HIP-R, Cadps, mbl, CG6329, Lac, E5, Socs36E, Irk1, RpS19a, CG6424, NFAT, CG12863-RA, CG14561, CG15221, Spf30, Gp150, SpdS, LRR, Rab21-RC, CG43293, CG9992, CG5674, Nrg,
aru, eIF5B, osa, CG5877, CG17691-RE, Drat, eEF2, CG10512-RA, l(1)10Bb, Eb1-RA, Cpsf5, CG32194, Mur11Da, CG15308-RB, l(1)G0320, spag, Galk, nsl1, Arf1, Keap1, kuk, Dek-RC, Pur-alpha, CG14755-RA, lilli,
Syx17, XRCC1, dup, Alh-RI, CG33941, Ccdc56, PGRP-LF, RpS21, spg, RpL15, HemK2, NaCP60E, Doc2, pcs, svp, Usp7, Agps, ss, Set2, dap, nrv1, TRAM, NaPi-III, Neb-cGP, fd96Cb,
CG32264-RB, CG8004, CCT3, nxf4, cup, mthl5, srp, gce, Hcf, chn, vtd-RA, CG18766, CG31041, HDAC1, Mekk1, nub, Cp190, bnl, CG17734, wap, CG31367-RA, smid, PI31, Fkbp12, Top2,
BCL7-like, Lim1, wcy, stx, Arl4, pkaap, CG12974, pod1, Taf3, CG12929-RB, Bicra, Orc5, CG1812, px-RC, Hacd2, gce-RA, CG33947, Zip102B, CG31998, CG7326, Eph, Tl, Tak1, Sara, myo,
CG13912, Fhos, lawc, g, Mtpalpha, brat, AGO1, RapGAP1, skd, DnaJ-60, mt:ND1, Socs16D-RA, MED10, PhKgamma, beat-Ia, CG15247, His3, U4-U6-60K, Pdi, CkIIbeta, Abl, AcCoAS, RNASEK, CaMKI, Sdc,
chas, Tm1, Nnf1a, l(3)80Fj, CG42542, Snoo-RD, CoRest, PRAS40, ec, RabGGTa, smo, lt, CG17508-RA, Snapin, Unc-115a, Sox102F, Usp10, Tlk, Drp1, La, Dfd, CG14762-RA, D19B, CG12772-RA, Sar1,
CG10026, CG11658, CG13692, tay, CG11030, Sec61alpha, CG9216, MED26, mri, CG30395-RB, Fmr1, su(sable), fru, Naa30A, shop, PhKgamma-RA, CG14200, Hrs, Mlc-c, rl, PMCA, Not1-RE, sky, Axud1, eyg-RA,
Arc2, gkt, RhoGAP19D, Hydr1, scny, Fem-1, kuz, ave, Dis3-RA, Gp150-RC, G9a, Marf1, twi
